PD185226
Homo sapiens, Probes & Drugs

Targets (8):
- GABRA3 (gamma-aminobutyric acid type A receptor subunit alpha3): cellular pActivity 7.47
- GABRG2 (gamma-aminobutyric acid type A receptor subunit gamma2): cellular pActivity 7.51
- GABRA6 (gamma-aminobutyric acid type A receptor subunit alpha6): cellular pActivity 6.0
- GABRA4 (gamma-aminobutyric acid type A receptor subunit alpha4): cellular pActivity 6.0
- GABRB3 (gamma-aminobutyric acid type A receptor subunit beta3): cellular pActivity 7.51
- GABRA5 (gamma-aminobutyric acid type A receptor subunit alpha5): cellular pActivity 6.54
- GABRA2 (gamma-aminobutyric acid type A receptor subunit alpha2): cellular pActivity 7.51
- GABRA1 (gamma-aminobutyric acid type A receptor subunit alpha1): cellular pActivity 8.32
